# mitochondrial inner membrane

Organism: Nakaseomyces glabratus CBS 138
Source: Gene Ontology annotations
Aspect: cellular component
Evidence codes: IEA electronic annotation

The inner, i.e. lumen-facing, lipid bilayer of the mitochondrial envelope. It is highly folded to form cristae.

Genes annotated directly: located in, IEA (6):
CAGL0I04796g, CAGL0C03652g, CAGL0E04928g, RIP1, CAGL0F08085g, CAGL0B00682g

Further genes annotated to more specific terms (1):
- CAGL0B03608g

Identifier: GO:0005743
Synonyms: inner mitochondrial membrane; inner mitochondrion membrane; mitochondrion inner membrane
Parent terms: is a organelle inner membrane; is a mitochondrial membrane
Child terms with annotated genes: inner mitochondrial membrane protein complex (1)
